regulation of retinoic acid receptor signaling pathway
Sus scrofa, Gene Ontology annotations

Any process that modulates the frequency, rate or extent of retinoic acid receptor signaling pathway activity.

Identifier: GO:0048385
Synonyms: regulation of RAR signaling pathway; regulation of retinoic acid receptor signalling pathway
Parent terms: is a regulation of intracellular signal transduction
Regulates: regulates retinoic acid receptor signaling pathway
Child terms with annotated genes: positive regulation of retinoic acid receptor signaling pathway (2); negative regulation of retinoic acid receptor signaling pathway (3)
Aspect: biological process
Evidence codes: IBA biological aspect of ancestor; IEA electronic annotation

Genes annotated directly (2):
- DHRS3 (dehydrogenase/reductase 3): involved in, IBA
- SNW1 (SNW domain containing 1): involved in, IEA

Further genes annotated to more specific terms (5):
- CALR (calreticulin)
- CNOT1 (CCR4-NOT transcription complex subunit 1)
- NR2C1 (nuclear receptor subfamily 2 group C member 1)
- PRAME (PRAME nuclear receptor transcriptional regulator)
- TRIM16 (tripartite motif containing 16)
